# NuRD complex

Organism: Drosophila melanogaster
Source: Gene Ontology annotations
Aspect: cellular component
Evidence codes: IBA biological aspect of ancestor; IDA direct assay; IPI physical interaction; ISS sequence or structural similarity; NAS non-traceable author statement; TAS traceable author statement

An approximately 2 MDa multi-subunit complex that exhibits ATP-dependent chromatin remodeling activity in addition to histone deacetylase (HDAC) activity, and has been shown to establish transcriptional repression of a number of target genes in vertebrates, invertebrates and fungi. Amongst its subunits, the NuRD complex contains histone deacetylases, histone binding proteins and Mi-2-like proteins.

Genes annotated directly (9):
- Chd3 (Chd3): part of, ISS
- HDAC1 (Histone deacetylase 1): part of, NAS PMID:11080159; IPI with Mi-2 PMID:11743021; NAS PMID:27117189; IBA
- Caf1-55 (Chromatin assembly factor 1, p55 subunit): part of, IDA PMID:15516265; IDA PMID:20733004; NAS PMID:27117189; IBA
- MEP-1 (MEP-1): part of, IPI with Mi-2 PMID:20733004; NAS PMID:27117189
- Mi-2 (Mi-2): part of, TAS PMID:11743021; NAS PMID:27117189; ISS PMID:10904264
- CDK2AP1 (CDK2-associated protein 1): part of, NAS PMID:27117189
- simj (simjang): part of, IPI with Mi-2 PMID:15695365; NAS PMID:27117189; IBA
- MTA1-like (Metastasis associated 1-like): part of, IDA PMID:20733004; NAS PMID:27117189; IBA
- MBD-like (Methyl-CpG binding domain protein-like): part of, IPI with Mi-2 PMID:10581020; IPI with HDAC1 PMID:11606202; IPI with Mi-2 PMID:11606202; NAS PMID:27117189

Identifier: GO:0016581
Synonyms: NRD complex; nucleosome remodeling and histone deacetylation complex
Parent terms: is a histone deacetylase complex; is a transcription regulator complex; is a CHD-type complex
